mitochondrial L-ornithine transmembrane transport
Canis lupus familiaris, Gene Ontology annotations

The process in which L-ornithine is transported across a mitochondrial membrane, into or out of the mitochondrion.

Identifier: GO:1990575
Parent terms: is a L-ornithine transmembrane transport; is a mitochondrial transmembrane transport
Aspect: biological process
Evidence codes: IBA biological aspect of ancestor; IEA electronic annotation

Genes annotated directly (3):
- SLC25A15 (solute carrier family 25 member 15): involved in, IBA; IEA
- SLC25A2 (solute carrier family 25 member 2): involved in, IBA; IEA
- SLC25A29 (solute carrier family 25 member 29): involved in, IBA; IEA
